Organism: Homo sapiens
Source: Human Protein Atlas

Genes (504):
ABHD4, ABHD5, ACAP2, ACOX1, AFF2, AGAP2, AGAP4, AGO2, AGTPBP1, ALDH1A2, ALOX12, AMD1, ANAPC13, ANKUB1, ANXA7, AOC2, AP5B1, APAF1, APBB1IP, APC, APMAP, APOL1, APPL2, ARFIP1, ARHGAP26,
ARHGAP28, ARID3B, ARID4A, ARID4B, ARSG, ASH1L, ASPRV1, ASXL2, ATG2A, B9D2, BAG5, BANP, BAZ2B, BBC3, BCL10, BCLAF1, BCLAF3, BICRAL, BIN2, BMX, BNIP2, BNIP3L, BRAP, BRD8, C11orf68,
C16orf54, C3orf62, C5AR2, CAB39, CARD8, CASP8, CASTOR2, CCDC28A, CCNJL, CCR1, CD177, CD274, CD300LD, CD46, CD55, CDC42SE1, CDH17, CDH2, CDK11B, CDK7, CDS2, CELF2, CEP63, CFD, CFLAR,
CHIC2, CHMP3, CHSY1, CHUK, CKLF-CMTM1, CLEC2B, CLP1, CMIP, CNNM2, CNNM3, CNOT11, COQ10B, COQ7, CPD, CPEB2, CREBRF, CSNK1A1L, CTTN, CXCR1, CXCR2, CXorf38, CYB5R4, CYSTM1, CYTIP, DDX17,
DHRS12, DHRS7, DHX40, DICER1, DNAJB14, DNAL4, DNM3, DOCK5, DOK4, DPEP3, DRC12, DUSP1, DUSP14, DYNC1I1, E2F3, EGLN1, EIF2AK2, ELOVL7, EMSY, ENPP1, ENSG00000282804, ENSG00000282988, ENSG00000288684, ENSG00000289282, EPOR,
ERBIN, ERGIC2, ETV3, EVA1B, EVI2B, EXOC6, EZH1, FABP2, FADD, FAM177A1, FAM8A1, FAS, FCHO2, FGD3, FGF13, FGF23, FHIP2A, FHL2, FKBP9, FLOT1, FNDC3A, FNIP1, FOSB, FOSL2, FOXO3,
GAB2, GABARAPL1, GABPA, GALNT7, GAPVD1, GATAD2A, GATAD2B, GBP6, GDE1, GDPD3, GET1, GLI1, GLUL, GMFG, GNAT2, GNG11, GOLGA7, GP6, GPAT3, GRTP1, GTF2B, H2AC20, H2AC6, H2BC11, H2BC21,
H2BC4, H3-7, HAL, HAPSTR1, HBB, HBP1, HDAC4, HERC4, HIPK1, HLA-E, HLX, HMGB1P1, HNRNPK, HSD17B11, HSPBAP1, HTATIP2, HYCC2, IDI1, IDS, IER2, IFIT2, IFIT3, IGF1R, IK, IL16,
IL1R1, ING3, IQSEC1, IRAK4, IRF1, IRF2, IRF9, IRS2, IST1, ITCH, ITGB3, IYD, JARID2, KAT6A, KATNBL1, KBTBD2, KCNE1, KIAA0825, KIF27, KLF2, KPNA1, KPNA4, KREMEN1, LAMTOR3, LATS2,
LBR, LDLRAD4, LGALS9C, LIN54, LIN7A, LITAF, LMTK1, LOC128125814, LPIN2, LXN, MADCAM1, MAK, MAML3, MAP1LC3A, MAP1LC3B2, MAP2K4, MAP3K2, MAP4K4, MAP7, MAPK10, MARCHF7, MARVELD3, MBD6, MBNL1, MBOAT2,
MCM9, MDM2, MED13, MED31, MFAP5, MIA, MIA2, MIA3, MIDN, MIER1, MLDHR, MMADHC, MME, MMP25, MOB4, MOSPD2, MPL, MRFAP1, MSL1, MUSTN1, MXD1, MXD3, MYL10, MYO5A, NAMPT,
NBN, NCOA2, NCOA4, NDEL1, NFKBIA, NIBAN1, NLRP12, NLRP6, NOP10, NR3C1, NR4A2, NRBP1, NUP50, OLAH, OSBPL2, OSBPL8, OSM, P4HA2, PAIP2, PANX2, PAPOLA, PAPOLG, PARP16, PCP2, PDK3,
PDS5B, PELO, PFAS, PGM1, PGM5, PHC2, PHF2, PHF21A, PHF3, PHF5A, PINK1, PITPNA, PJA2, PKD2L2, PLEKHG6, PLEKHM1, PLIN5, PLS1, POLGARF, POM121C, POR, PPM1D, PPP1R3B, PPP3CA, PPP3R1,
PPP6C, PPTC7, PRKAA1, PRKAG2, PRKAR2A, PRR33, PTAR1, PTBP3, PTEN, PTP4A1, PTPRN2, PUM1, PUM2, QTGAL, QTMAN, RAB11FIP2, RAB18, RAB21, RAB33B, RAB43, RAB8B, RAC2, RAF1, RALBP1, RAMAC,
RAP1A, RAPGEF2, RB1CC1, RBM15, RBM23, RBM39, RBM4, RBM5, RC3H1, RELCH, RESF1, RETREG1, RGS2, RGS6, RHD, RIF1, RIT1, RLF, RLIM, RMI1, RNF146, RNF213, RNF38, ROCK1, RPS6KA5,
RRAGD, RSPRY1, S100P, SAMD4B, SAMD9L, SAMTOR, SCAP, SDE2, SDR42E2, SEC14L1, SEC24B, SELL, SELP, SELPLG, SERINC1, SERINC3, SETX, SH3GLB1, SHOC1, SHOC2, SLC12A6, SLC16A5, SLC22A1, SLC22A15, SLC25A37,
SLC2A3, SLC38A3, SLC44A2, SLC71A1, SLC9A1, SLCO4C1, SLMAP, SLU7, SNAP23, SNRNP48, SNX13, SNX6, SOS2, SP1, SPATA2L, SPEN, SPINK8, SPPL3, SRARP, SRPK2, ST8SIA4, STAG2, STAT3, STAT5B, STAU1,
STK17B, STK38, STK4, STON1, STRADA, STX16, STXBP3, STXBP5, SULT1A2, SUPT20H, SYNJ1, SYTL4, TACC3, TAF13, TAFA2, TAGAP, TAOK2, TDP2, TENT2, THAP6, TLE3, TMCO6, TMEM140, TMEM145, TMEM167B,
TMEM184B, TMEM252, TMEM59, TNFSF4, TOPORS, TP53INP2, TPR, TPRG1L, TRANK1, TRIM8, TSPAN2, TTC32, TUT7, TXNRD1, UBE2B, UBE2D3, UBN1, UBQLN2, UBR2, UEVLD, UPB1, USP15, USP19, VPS37B, VPS4B,
VPS8, VPS9D1, VRK3, WBP4, WDR26, WIPF1, YAF2, YIPF6, YOD1, YTHDC1, ZBP1, ZBTB49, ZC3H11A, ZER1, ZFC3H1, ZFYVE16, ZNF114, ZNF18, ZNF24, ZNF267, ZNF281, ZNF320, ZNF445, ZNF518A, ZNF552,
ZNF652, ZNF701, ZNF746, ZNFX1

Gene class: Blood expression cluster 35: Neutrophils - Protein binding
